heme binding
Bos taurus, Gene Ontology annotations

Binding to a heme, a compound composed of iron complexed in a porphyrin (tetrapyrrole) ring.

Identifier: GO:0020037
Synonyms: haem binding
Parent terms: is a tetrapyrrole binding
Aspect: molecular function
Evidence codes: IBA biological aspect of ancestor; IDA direct assay; IEA electronic annotation; ISS sequence or structural similarity

Genes annotated directly (12):
- PTGES2 (prostaglandin E synthase 2): enables, ISS
- CYTB (cytochrome b): enables, IDA PMID:15312779
- CYB561D2 (cytochrome b561 family member D2): enables, ISS; IBA; IEA
- GUCY1B1 (guanylate cyclase 1 soluble subunit beta 1): enables, IDA PMID:7908439; IEA; ISS
- HEBP1 (heme binding protein 1): enables, ISS; IBA
- HMOX1 (heme oxygenase 1): enables, IBA; IEA
- SDHC (succinate dehydrogenase complex subunit C): enables, ISS
- CYP21A2 (cytochrome P450 family 21 subfamily A member 2): enables, IEA; ISS; IBA
- SDHD (succinate dehydrogenase complex subunit D): enables, ISS; IBA
- CYP2E1 (cytochrome P450 family 2 subfamily E member 1): enables, IEA; ISS; IBA
- TDO2 (tryptophan 2,3-dioxygenase): enables, IEA; ISS; IBA
- AMBP (alpha-1-microglobulin/bikunin precursor): enables, ISS

Genes annotated directly: enables, IEA; ISS (9):
- CYP11A1 (cytochrome P450 family 11 subfamily A member 1)
- CYP17A1 (cytochrome P450 family 17 subfamily A member 1)
- CYP19A1 (cytochrome P450 family 19 subfamily A member 1)
- CYP51A1 (cytochrome P450 family 51 subfamily A member 1)
- HRG (histidine rich glycoprotein)
- PGRMC1 (progesterone receptor membrane component 1)
- PTGIS (prostaglandin I2 synthase)
- PTGS2 (prostaglandin-endoperoxide synthase 2)
- TBXAS1 (thromboxane A synthase 1)

Genes annotated directly: enables, IEA (89):
CYP8B1, COX1, NGB, STEAP4, IDO1, MB, SRC, KCNH7, HBQ1, CYP27B1, LOC507016, CYP4F22, CYP3A28, CYP24A1, CYBA, PXDN, STEAP3, CYP3A24, LPO, CYP2S1, CYBB, CYP2A13, CYP26C1, CYP11B1, A0A3Q1MAI6,
A0A3Q1LKR1, HBA1, CYC1, LOC100847304, CYP26A1, GUCY1A1, CYP2C89, CYP7A1, A0AAA9TPG3, CYP4F47, CYCS, CYP1A1, CYP2D43, LOC787628, LOC528470, CYB5B, PGRMC2, CYP27C1, DUOX1, STC2, PTGS1, RSAD1, LOC534967, CYP27A1, LOC132342070,
MT-CO1, LOC511936, CYP26B1, CYP20A1, SUOX, DGCR8, CYP2C85, LOC530929, JAK2, LOC509034, CYP4V2, NOS3, NOX3, CYP1B1, F1MU47, CYP2C90, LOC507615, CYP4A59, NOS2, GUCY1A2, MPO, CYP7B1, CYP46A1, CBS, LOC100295883,
CYP2R1, CYP4A22, IDO2, CYP1A2, CYP39A1, DUOX2, CYB5D2, CYP4B1, CYP4A11, CYP3A76, ADGB, TPO, CYCT, CYP4X1

Genes annotated directly: enables, IEA; IBA (29):
LOC521656 E1B8U6 HBM HBG HBE2 LOC107131172 CAT CYGB CYP2J30 HBA HBB CYB5R4 E1BAP8 HBZ HBE4 CYP2U1 CYP2C282 CYP2C23 G3X6I9 CYP2F1 CYP2C87 CYP2C281 CYB5A HBE1 CYP2D6
CYP2W1 CYP2C88 CYP2B39 CYP2B6

Genes annotated directly: enables, IBA (5):
FLVCR1, HEBP2, LOC101905801, LOC101906101, SLC48A1
